Disease: pulmonary alveolar proteinosis
Species: Rattus norvegicus
Database: Alliance of Genome Resources disease annotations
Description: A lung disease that is characterized by abnormal accumulation of surfactant occurs within the alveoli, interfering with gas exchange.
Identifier: DOID:12120
Synonyms: Pulmonary Alveolar Proteinoses
Parent terms: is a lung disease
Evidence codes: IEA electronic annotation

Associated genes (14):
- Abca3 (ATP binding cassette subfamily A member 3): implicated via orthology, IEA based on ABCA3 (Hsa), Abca3 (Mmu)
- Ccl4 (C-C motif chemokine ligand 4): marker via orthology, IEA based on CCL4 (Hsa)
- Csf2 (colony stimulating factor 2): implicated via orthology, IEA based on CSF2 (Hsa), Csf2 (Mmu)
- Csf2ra (colony stimulating factor 2 receptor subunit alpha): implicated via orthology, IEA based on CSF2RA (Hsa), Csf2ra (Mmu)
- Csf2rb (colony stimulating factor 2 receptor subunit beta): implicated via orthology, IEA based on CSF2RB (Hsa), Csf2rb (Mmu)
- Defb1 (defensin beta 1): marker via orthology, IEA based on DEFB1 (Hsa)
- Defb3 (beta-defensin 3): marker via orthology, IEA based on DEFB4A (Hsa)
- Defb4 (defensin beta 4): marker via orthology, IEA based on DEFB4A (Hsa)
- Defb5 (defensin beta 5): marker via orthology, IEA based on DEFB4A (Hsa)
- Mars1 (methionyl-tRNA synthetase 1): implicated via orthology, IEA based on MES1 (Sce)
- Sftpa1 (surfactant protein A1): marker via orthology, IEA based on SFTPA1 (Hsa)
- Sftpb (surfactant protein B): marker via orthology, IEA based on SFTPB (Hsa) | implicated via orthology, IEA based on SFTPB (Hsa)
- Sftpc (surfactant protein C): implicated via orthology, IEA based on SFTPC (Hsa)
- Sftpd (surfactant protein D): marker via orthology, IEA based on SFTPD (Hsa)
